# Non-st-segment elevation myocardial infarction

Organism: Homo sapiens
Source: miEAA, MNDR precursor

microRNAs (2):
hsa-mir-210, hsa-mir-499a
